# GOBP_REGULATION_OF_INTRACELLULAR_PH

Organism: Mus musculus
Source: MSigDB 2026.2.Mm, GO biological process

regulation of intracellular pH

Members (89):
- Creg1 (cellular repressor of E1A-stimulated genes 1)
- Trp53 (transformation related protein 53)
- Car2
- Atp6v0d2 (ATPase, H+ transporting, lysosomal V0 subunit D2)
- Atp6v1h (ATPase, H+ transporting, lysosomal V1 subunit H)
- Gpr39 (G protein-coupled receptor 39)
- Cln3 (CLN3 lysosomal/endosomal transmembrane protein, battenin)
- Slc4a2 (solute carrier family 4 (anion exchanger), member 2)
- Atp6v1b2 (ATPase, H+ transporting, lysosomal V1 subunit B2)
- Ccdc115
- Mapk1 (mitogen-activated protein kinase 1)
- Atp5f1b (ATP synthase F1 subunit beta)
- Vma21 (VMA21 vacuolar H+-ATPase homolog (S. cerevisiae))
- Atp6v0a2 (ATPase, H+ transporting, lysosomal V0 subunit A2)
- Slc4a8 (solute carrier family 4 (anion exchanger), member 8)
- Slc4a7 (solute carrier family 4, sodium bicarbonate cotransporter, member 7)
- Tpcn2 (two pore segment channel 2)
- Snapin (SNAP-associated protein)
- Aqp11 (aquaporin 11)
- Ube3a (ubiquitin protein ligase E3A)
- Slc26a6 (solute carrier family 26, member 6)
- Slc9a9 (solute carrier family 9 (sodium/hydrogen exchanger), member 9)
- Slc11a1 (solute carrier family 11 (proton-coupled divalent metal ion transporters), member 1)
- Slc4a9 (solute carrier family 4, sodium bicarbonate cotransporter, member 9)
- Tmem87a (transmembrane protein 87A)
- Adcy10 (adenylate cyclase 10)
- Tmem106b (transmembrane protein 106B)
- Rab7 (RAB7, member RAS oncogene family)
- Atp6ap1 (ATPase, H+ transporting, lysosomal accessory protein 1)
- Mapk3 (mitogen-activated protein kinase 3)
- Slc9b1 (solute carrier family 9, subfamily B (NHA1, cation proton antiporter 1), member 1)
- Slc4a4 (solute carrier family 4 (anion exchanger), member 4)
- Hvcn1 (hydrogen voltage-gated channel 1)
- Slc9a6 (solute carrier family 9 (sodium/hydrogen exchanger), member 6)
- Atp6v0c (ATPase, H+ transporting, lysosomal V0 subunit C)
- Chp1 (calcineurin-like EF hand protein 1)
- Lacc1 (laccase domain containing 1)
- Atp6v1d (ATPase, H+ transporting, lysosomal V1 subunit D)
- Rab39
- Cln6 (ceroid-lipofuscinosis, neuronal 6)
- Gpr89
- Lamp1 (lysosomal-associated membrane protein 1)
- Atp6ap1l (ATPase, H+ transporting, lysosomal accessory protein 1-like)
- Rab38 (RAB38, member RAS oncogene family)
- Fasl (Fas ligand)
- Atp1a4 (ATPase, Na+/K+ transporting, alpha 4 polypeptide)
- Slc4a10 (solute carrier family 4, sodium bicarbonate cotransporter-like, member 10)
- Rnasek (ribonuclease, RNase K)
- Avp (arginine vasopressin)
- Tmem175 (transmembrane protein 175)
- Cln5 (ceroid-lipofuscinosis, neuronal 5)
- Tcirg1 (T cell, immune regulator 1, ATPase, H+ transporting, lysosomal V0 protein A3)
- Atp6v0d1 (ATPase, H+ transporting, lysosomal V0 subunit D1)
- Slc45a2 (solute carrier family 45, member 2)
- Slc9a8 (solute carrier family 9 (sodium/hydrogen exchanger), member 8)
- Rogdi (rogdi homolog)
- Slc9a2 (solute carrier family 9 (sodium/hydrogen exchanger), member 2)
- Atp6v1b1 (ATPase, H+ transporting, lysosomal V1 subunit B1)
- Slc9a1 (solute carrier family 9 (sodium/hydrogen exchanger), member 1)
- Clic4 (chloride intracellular channel 4)
- Slc4a5 (solute carrier family 4, sodium bicarbonate cotransporter, member 5)
- Slc7a11 (solute carrier family 7 (cationic amino acid transporter, y+ system), member 11)
- Slc9c1 (solute carrier family 9, subfamily C (Na+-transporting carboxylic acid decarboxylase), member 1)
- Ttpa (tocopherol (alpha) transfer protein)
- Slc4a3 (solute carrier family 4 (anion exchanger), member 3)
- Lamp2 (lysosomal-associated membrane protein 2)
- Oca2 (oculocutaneous albinism II)
- Slc9a5 (solute carrier family 9 (sodium/hydrogen exchanger), member 5)
- Cftr (CF transmembrane conductance regulator)
- Avpr1a (arginine vasopressin receptor 1A)
- Tmem199
- Atp6v0a1 (ATPase, H+ transporting, lysosomal V0 subunit A1)
- Tmem9 (transmembrane protein 9)
- Grn (granulin)
- Slc4a1 (solute carrier family 4 (anion exchanger), member 1)
- Avpr1b (arginine vasopressin receptor 1B)
- Atp6ap2 (ATPase, H+ transporting, lysosomal accessory protein 2)
- Tm9sf4 (transmembrane 9 superfamily member 4)
- Clcnkb (chloride channel, voltage-sensitive Kb)
- Slamf8 (SLAM family member 8)
- Rab20 (RAB20, member RAS oncogene family)
- Slc26a3 (solute carrier family 26, member 3)
- Ppt1 (palmitoyl-protein thioesterase 1)
- Atp6v0a4 (ATPase, H+ transporting, lysosomal V0 subunit A4)
- Slc12a5 (solute carrier family 12, member 5)
- Car7
- Slc9a3 (solute carrier family 9 (sodium/hydrogen exchanger), member 3)
- Slc9a7 (solute carrier family 9 (sodium/hydrogen exchanger), member 7)
- Slc9a4 (solute carrier family 9 (sodium/hydrogen exchanger), member 4)

Exact source: GO:0051453
